Organism: Rattus norvegicus
Source: Gene Ontology annotations
Aspect: molecular function
Evidence codes: ISO sequence orthology

Genes annotated directly (1):
- Ugp2 (UDP-glucose pyrophosphorylase 2): enables, ISO

GO term: UTP-monosaccharide-1-phosphate uridylyltransferase activity
Catalysis of the reaction: UTP + a monosaccharide 1-phosphate = diphosphate + UDP-monosaccharide.
Identifier: GO:0051748
Synonyms: UDP-monosaccharide diphosphorylase activity; UDP-monosaccharide pyrophosphorylase activity
Parent terms: is a uridylyltransferase activity
Child terms with annotated genes: UTP:glucose-1-phosphate uridylyltransferase activity (1)
